liver cancer cell
Mus musculus, TISSUES (Jensen lab), knowledge channel; confidence from 1 to 5

Malignant (cancer) cells are found in the tissues of the liver.

Identifier: BTO:0000594
Child terms with annotated genes: hepatoma cell (4)
Aspect: BrendaTissueOBO

Genes annotated directly (2):
- Tmem125 (transmembrane protein 125): confidence 4, UniProtKB-RC
- Rp2 (retinitis pigmentosa 2 homolog): confidence 4, UniProtKB-RC

Further genes annotated to more specific terms (4):
- Hdac10 (histone deacetylase 10)
- Acer2 (alkaline ceramidase 2)
- Entpd2 (ectonucleoside triphosphate diphosphohydrolase 2)
- Dlat (dihydrolipoamide S-acetyltransferase)
